Trichorhinophalangeal syndrome type 1
Homo sapiens, Enrichr library Rare Diseases GeneRIF ARCHS4 Predictions

Set type: genes associated with a disease
Resource: https://www.ncbi.nlm.nih.gov/gene/about-generif

Genes (200):
AC002429.5, AC069368.3, ACVR2A, ADNP, AGO3, ALG14, APPBP2, ARHGEF12, ARID2, ARIH1, ASB3, ATRX, AVL9, BAG4, BARD1, BMPR1B, BPNT1, BRIP1, BROX, BRWD1, BTBD7P1, C11orf42, CACNA1D, CACNB3, CCNL1,
CDKL5, CHST5, CPAMD8, CPLANE1, CREB3L4, CSNK1A1, CTD-2060C23.1, CTTN, CYP4Z2P, DCUN1D1, DCUN1D3, DNASE1, DNMT3A, DST, EMP2, ENAH, ERCC4, ETNK1, FAM184B, FAM234B, FARP1, FGF8, FNIP1, FOXP1, FSIP2,
FTO, GAN, GATA3, GDPGP1, GFRA1, GMFB, GOLGA4, GOLGA8UP, GOLGB1, GPATCH2, GPR85, GRHL2, GSTM3, GSTO2, HAPSTR1, HECTD1, HERC4, HNRNPA1P54, HOOK3, HOXC11, INO80C, INTS2, INTU, IQANK1, IRX5,
KCNJ2, KCNJ3, KLF8, KLLN, L34079.2, LCLAT1, LGR6, LIN7C, LRP6, LRRC69, LURAP1L, MARVELD2, MGA, MGP, MIER1, MIPOL1, MMS22L, MRPS23, MTHFD2P1, MYL12BP2, MYO5C, NAIF1, NEDD4, NEGR1, NEUROD2,
NF1, PAFAH1B2, PARD6B, PCDHB1, PDGFA, PDS5B, PGBD4, PGR, PHC3, PHIP, PIAS2, PIK3R3, PLA2R1, PLEKHA3, POGZ, PPARA, PPP1CB, PPP6R3, PRLR, PTPN14, PXMP4, RAB12, RAP2C, REV3L, RIF1,
RNF150, RNF152, RNF217, RO60, RP11-113I24.1, RP11-227D13.2, RP11-302B13.5, RP11-354K4.1, RP11-38O23.4, RP11-500M8.6, RP11-613M10.9, RP11-667F9.1, RP11-713C19.2, RP11-93O17.2, RP4-569D19.5, RPAP2, RPS6KA6, RPS6KB1, RPSAP48, RSKR, SAMD12, SAR1A, SENP2, SENP5, SFT2D2,
SKIL, SLC30A7, SLC39A6, SLC9A2, SLITRK5, SMAD2, SNTB2, SNX13, SPATA17, SPATA4, SPDEF, SRGAP1, SRGAP2B, SRSF6, STRN3, SYAP1, TAOK1, TFAP2C, TMEM33, TMTC3, TNRC6B, TOR1AIP2, TRIM33, TRIM37, TTC28,
TTC39C, TULP4, UBE2Q2P1, UBE2W, UNC93B6, USP8, VEZF1P1, VPS13B, WNT3, XBP1, XYLT2, Z97634.3, ZBTB20, ZNF121, ZNF26, ZNF347, ZNF397, ZNF414, ZNF557, ZNF621, ZNF652, ZNF891, ZNG1C, ZYG11A, ZYG11B
